Organism: Homo sapiens
Source: ChEA3 tissue library, fibroblast
Content: genes co-expressed with the factor in samples of this tissue

Co-expressed genes (300):
FASTK RFNG SDF4 CORO1B MIB2 TMUB1 TSC22D4 LMF2 SLC75A1 TP53I13 GRINA TMEM259 SCYL1 NUCB1 UBALD1 STUB1 TMEM129 TMEM240 HDAC10 NPDC1 FBXW5 PPP1R12C SLC38A10 ZNF865 STARD3
DPP7 MGAT4B GNB2 SLC39A13 PLXNB2 GPR137 SH3GLB2 ZDHHC8 ZNF358 TSPAN4 AKT1S1 UBXN6 FAM234A PTOV1 MZT2B RBCK1 ANAPC2 SCAF1 CLEC11A GPAA1 CCDC106 CYBA AP2A1 CHPF LZTS2
ZFTRAF1 GIPC1 MAN1B1 EVA1B TBKBP1 PNPLA6 ZER1 USF2 MAP2K2 PGLS BTBD2 HSPB1 CAMTA2 USP20 DMPK CD151 HSF1 DYRK1B DAPK3 SORBS3 INF2 SLC4A2 EFEMP2 HGS TRIP6
DNAJB2 MCRIP1 TMEM115 CPTP IDUA FKBP8 RXRB NFKBIL1 TRABD TLE5 NAGLU HOMER3 PPDPF BAD GPC1 ABCA2 CHPF2 TBC1D17 CAPN1 EML3 KDELR1 CD81 VPS9D1 ARFGAP1 TMED9
RNH1 CDC42EP1 RAB1B MINK1 ARL6IP4 GPSM1 TMEM184B CDC37 CDIPT P3H3 EHD2 SMPD1 KIFC2 ARF5 TSPAN17 RHBDF1 ULK1 TNFRSF1A MXRA8 EVI5L PSKH1 BAX RAB11B P4HB MLLT1
ZNF205 PPP6R2 PPP2R5B PLOD3 UBTD1 KLF16 SLC2A4RG RNPEPL1 RBM42 ARHGDIA CHMP1A MOGS ACADVL SGTA ISOC2 WIZ CEP170B ZNF653 FURIN ARAP1 EMILIN1 TCIRG1 FKBP10 SNRNP70 EPS8L2
PDLIM7 FAAP100 KLC2 MAP1LC3A RHOT2 LTBP3 ACAP3 DGKQ ZYX VASN LRFN4 CUEDC1 CCDC85B CERCAM MAN2B1 SLC66A2 CCDC124 PIGQ GAA SCAND1 ADAM15 CIC TRPC4AP POFUT2 TMEM250
GRN PLPPR2 ZDHHC1 FBRS STX5 CLPTM1 CDC42EP5 LENG8 CRAT PWWP2B AGPAT1 NAPA MAP7D1 CTDSP1 MBOAT7 IGFBP4 PPP6R1 AGPAT2 PGAP6 PRKCSH NR1H2 PTPA NSMF PIP5K1C PFKL
AP1S1 NLGN2 ARSA RAB5C INPPL1 ZBTB45 SHARPIN TNK2 LZTR1 MRC2 CLCN7 PTMS EHD1 TRIR MAPK11 PLOD1 SIRT6 RUSF1 PEX6 TOM1 RAI1 BSG MGAT1 EHBP1L1 TRAPPC1
ATP13A1 GDI1 RAB11FIP3 PPP1R9B SGSH ST6GALNAC6 SSBP4 INTS1 ADCY6 BMP1 CIZ1 MOB2 SIX5 GNAI2 TRAF7 CD276 ZBTB7B CTXN1 TFE3 MMP17 LAMB2 MEGF8 PIK3R2 SYDE1 PLD3
TAB1 BCAR1 ABCD1 ARHGEF1 WDTC1 CNOT12 PHF1 SLC12A4 PLEKHM2 RIN3 JOSD2 TESK1 SSH3 FLYWCH1 TBC1D9B ZBTB22 HDAC5 ERF HMG20B MAF1 G6PD FHIP2B ATN1 NELFB PCDHGC3
OSBPL5 HS1BP3 MYPOP CSNK1G2 SCNN1D LRP10 GRK2 PLXND1 FZR1 KCTD17 SPEG WBP2 CD99L2 BBLN CPSF1 ABHD17A RABAC1 PKN1 RRAS SNAPC2 TAF6L ZMIZ2 GNA11 TRIP10 TAOK2

Transcription factor: GLI4 (GLI family zinc finger 4)
